Organism: Mus musculus
Source: MSigDB 2026.2.Mm, Mammalian Phenotype Ontology

Members (10):
- Cadps2 (Ca2+-dependent activator protein for secretion 2)
- Chd7 (chromodomain helicase DNA binding protein 7)
- Edaradd (EDAR associated via death domain)
- Kcnj6 (potassium inwardly-rectifying channel, subfamily J, member 6)
- Lrp2 (low density lipoprotein receptor-related protein 2)
- Mid1 (midline 1)
- Pds5a (PDS5 cohesin associated factor A)
- Sun1 (Sad1 and UNC84 domain containing 1)
- Tmem161b (transmembrane protein 161B)
- Wwox (WW domain-containing oxidoreductase)

Gene set: MP_ABNORMAL_CEREBELLUM_FISSURE_MORPHOLOGY
any structural anomaly of the deep furrows which divide the lobules of the cerebellum, including the postcentral, primary and secondary furrows
Exact source: MP:0009267
